Organism: Mus musculus
Source: ChIP-Atlas target genes
Method: ChIP-seq peaks within 1 kb of the transcription start site, averaged over public experiments; at most 1,000 genes are listed

Genes ranked by mean peak score (1000):
9930111J21Rik2, 9930111J21Rik1, Gm5431, Irgc, Kcnj1, Atg16l2, Oga, Tlr9, Ms4a1, BC005537, Por, Arpc5l, Mgat1, Rinl, Hyal2, Plekhm1, Hip1r, Cd53, Snx2, Ablim1, Rita1, Ddx54, Gpr171, Map7d1, Tcp11l2,
Akirin1, Cmc2, Cenpn, Cenpe, Il16, Mzb1, Sh3bp5, Birc3, Cnpy3, Eif3b, Ppp1r16b, Taf15, Msh6, Get3, Uqcrh, Lrrc41, Wdfy4, Trim25, Oasl1, Arhgap17, Iqch, Aagab, Cd37, Il4i1, Dohh,
Rpl22, Tigd5, Eef1d, Fam53c, Kcnmb3, Zeb2, Asah1, Tst, Mpst, Uros, Bccip, Arap1, H4c3, Ttpal, Rbks, Babam2, Bmf, Lsp1, Cxcr5, Amz2, Rasgrp2, Nr6a1, Cd180, Odad4, Cdiptos,
Cdipt, Flcn, Haao, Dock10, Atp6v0a1, Acap1, Prkrip1, Polr1g, Uchl3, S100a3, Fhit, Crem, Rchy1, Smc3, Cnot6, Parp11, AI467606, Tada3, Mlst8, Arpc4, Ccdc88b, Napsa, Pfdn4, Them6, Zfp52,
Chst3, Pik3r3, Cd79a, Wfdc21, Per2, Fcrla, Vars1, Slc14a1, Oxr1, D17H6S56E-5, Eed, Rnasek, Pde4b, Ripor2, Lrpprc, Ostc, Asmt, Nol8, Cenpp, Fus, Isy1, Raly, Ltb, Bfsp2, Gbp3,
Ehd1, H2-DMb2, Prkci, Bzw2, Ankmy2, Frat2, Cyth1, Rpl19, Btnl2, Rgs14, Pold4, Limd2, Snx30, Hdac2, Sod2, Ublcp1, Tor4a, Sde2, Aldh4a1, Stat4, Noct, Pou2af1, Tgif1, Atosa, Astl,
Ptcd3, Polr1a, Niban3, Cmah, Map4k1, Eif3k, Gmfg, Cdca7, Srpk2, Mat2a, Hnrnpf, Dot1l, Traf3ip3, Shisa5, H4c14, Tef, Gvin1, Gvin2, Dennd4b, S1pr4, Dok3, Fos, Diaph1, Cenpa, Bank1,
Dut, Dnmt1, Tnfaip3, Neil1, Dpep2, Mdm4, Hivep2, Rapgef6, Paxip1, Wasf2, Galnt10, Ndst2, Tmem26, Nphp4, Kcnab2, Nr1h2, Egln2, Riok2, Ciita, Slc17a4, Phrf1, Filip1l, Pik3cg, Fgd3, Ptpn22,
Dgat2, Ap1s3, Prdm10, Retreg1, Cenpu, Cd22, Sp110, Tespa1, Pgghg, Spi1, Atad1, Rel, Cd40, H4c17, Ptbp3, N4bp2l1, Ptcd2, Mrps27, Dusp22, Card6, Itpkb, H2-Q9, H2-Q7, Tlr4, Slc37a2,
Enthd1, Cd74, Smpd3, Cytip, Klhl24, Nfkbid, H2-Ob, Adam19, Selplg, P2ry10, Gipc1, Cd79b, Rnase6, Prkdc, Mcm4, Il2rg, Ube2b, Rhbdd3, Rab28, Ewsr1, Zfp91, Tspan4, Polr2l, Lpxn, Pip5k1c,
Slbp, Nr1d1, Lats2, Dmpk, Kcnk10, Mtmr14, B4galnt1, Tnni2, Dusp2, Lims1, H4c4, Apobec3, Fcrl1, Evl, Cxxc5, Cdt1, Itga4, Yars1, S100pbp, Il21r, Atg16l1, Sike1, Hexim1, Madd, Tasl,
Mia2, Ndufb1, Ell3, Cpsf2, Rassf5, Gpr132, Tatdn2, Pde8a, Coro1a, Ifit1bl1, Gnb2, Klhl6, Bcl6, Arhgap4, Gpr18, Myl12a, Uba1, Gcnt1, Nfkb1, Arhgap45, Rasgrp3, Plek, Tagap, Cct5, Atpsckmt,
Sfxn3, Ncbp3, Sigmar1, Wasl, Treml2, Cdkl4, Arsg, Timeless, Ankrd13a, Osbpl9, Frat1, Ncf4, Elk3, Cd2, Rac2, Nsmce1, Chst15, Ptprc, Lin54, Irf2, Supt4a, Atg12, Ap3s1, Psap, Eya2,
Ccr7, Atg101, Gimap6, Ccm2, Zfp36l1, Prr14l, Atrnl1, Mrps11, Mrpl46, Pknox1, Bzw1, Birc5, Capg, Il10rb, Ctsc, Pkib, Ptpn6, Fam43a, Ilf3, Clcf1, Arid1a, Utp18, Mbtd1, Cep120, Blnk,
Ephx1, Septin11, Lsg1, Hcls1, Rbx1, Ptprcap, Fcer2a, Tmem131l, Hdac5, Arid5a, Lyl1, Klf2, Nfkbia, Rasgef1b, Dclre1c, Ifnar1, Gprc5a, Tbc1d17, Sbno2, Prkag1, Akt1s1, Gimap5, Kri1, Picalm, Slc17a9,
Akt2, Slc38a2, Slamf7, Ptp4a3, Ilrun, Arhgef1, Rps3a1, Fam227a, Cby1, Sspn, Slfn2, Tgfbr2, Rhog, Actr2, Neurl3, Grap2, Colgalt1, Anxa1, Ppm1l, Samsn1, Irag2, Gbp9, Zbtb10, Elk4, D16Ertd472e,
Slc2a6, Grap, Uqcrq, Tmem229b, Ptdss1, Mterf3, Cnr2, Gale, Srek1ip1, Cwc27, Bcl3, Spib, Sphk2, Rpl18, Or10aa1, Frmd6, Srgn, Lax1, H4c8, Kcnk13, Ksr1, Ss18, Tasl2, H4c18, Uchl5,
Ro60, Rmnd5a, Psip1, Polg2, H4c9, Ccdc85c, Pxk, Arhgap25, Snx9, Psmd3, Runx1, Polr2a, Nme1, Nuf2, Slc9a1, Camk2d, Kynu, Ifi30, Zfpl1, Ubald1, Tmem260, Samd9l, Mtres1, Hibch, Fcmr,
Cdca5, Calm3, Msn, Pou2f1, Tmed2, Gorasp2, Fbxl14, Ifi208, Plk3, Fbxl3, Trim12a, Cd164, Nfkbil1, Atp6v1g2, Pold3, H2bc8, H2ac8, Gfi1b, Septin7, BC035044, Snx18, Ankrd60, Naa35, Btbd19, Tchp,
Rpl38, Phf11b, H4f16, H2-T24, Ankub1, Aacs, Lsm5, Ikzf5, Dph1, Acadsb, Fbxo33, Zfp385a, Tank, Eps15, Tmem198b, Smg1, Nfkb2, Htra2, Dnajc14, C1qbp, Taok3, Slc35e2, Gpd2, Dhx8, Ddx41,
Arid1b, Dennd4a, Zc3h10, Tbc1d10c, Sik1, Fli1, Ggps1, Arid4b, Ift46, Selenow, Ptcd1, Dusp3, Cpsf4, Tbl1xr1, Palb2, Gnas, Dctn5, Tex2, H4c2, Prepl, Camkmt, Mrpl45, H2-K1, Cd48, Ppp1r11,
Pdlim2, Nt5dc3, Tfeb, Psma6, Elf1, Pou2f2, Mob4, Xrn1, Tjp3, Tecpr2, Mblac1, Ints10, Gosr1, Cinp, Ciao2b, Ap5z1, Utp6, Gbp4, Dynll1, Usp3, Uap1, Tor3a, Snrpc, Nfkbie, Nedd9,
Ddb2, BC003965, Tmem134, Mtmr3, H2bc4, H2ac6, Cox7a2, Aip, Parp2, Ifi213, Dnajc11, Cltc, Zpbp2, Spata6, Polr2e, Hdac9, Gbp7, Trim7, Cd69, Zswim6, Pmvk, Myl6b, Lrrc8a, Hspa4, Usp12,
Shcbp1, Selenoh, Rpl3, Rpl29, Rhot2, Pfpl, Gem, Dhx16, Cldn10, Gins3, Akna, Ypel5, Tm6sf1, Mtch1, Dock2, Arl6ip5, Xrn2, Sh3gl1, Nus1, Atp5mc2, Angel1, Cyb5r3, Btla, Maz, Tut4,
Tmem167b, Itgal, Dnpep, Cep68, Pex12, Med7, Tex9, Nfkbiz, Mob3a, Kbtbd3, Aasdhppt, Wdfy2, Rtca, Prpf40a, Kifc1, Kat6a, H2-Q8, H2-Q6, Arl6ip6, Traf3ip2, Pik3cd, Orc5, Nr3c1, Bcl2a1d, Xrcc1,
Vav1, Ube2e3, Tomm22, Rpl26, Pomp, Polr2j, Pinlyp, Lancl2, Irf9, Frg1, Fbxo48, Eif2b5, Cfp, Abcd4, Abcc10, Itpr3, Cnot10, Snx25, Mcl1, Trappc9, Tcf12, Slc25a39, Rps20, Mrps33, Cd36,
St8sia6, Gripap1, Gm8369, Atp6v0c, Taf6, Prr5l, Prkag2, Polr2g, Tmt1a, Ly96, Ibtk, Cnpy4, Stk4, Blvrb, Fam169b, Xtbd1, Sri, Tinf2, H2ax, Gimap3, Etv6, Tmc8, Mgrn1, Dlst, Blk,
Ticam1, Spty2d1, Scrib, Rbm25, Rbbp6, Polg, Lrwd1, Kif2c, Cmtm7, Cdc34, Alkbh4, Abtb1, Abca7, Inpp5d, Fndc7, Cyrib, Atl2, A630001G21Rik, Ppp2r5b, F9, Ccdc50, Stat3, Ss18l1, Psma7, Pnrc1,
Egr2, Smim14, Septin2, Rad9a, Hdlbp, Dyrk3, Srsf9, Psmb2, Nr1d2, Mphosph8, Inafm2, Prkce, Ppp1ca, Unc119, Synj1, Slc25a51, Ifi206, Hivep1, Gngt2, Gmfb, Cd55, Abi3, S1pr1, Psmd1, Xxylt1,
Xpc, Wdr45b, Usp16, Tnrc6b, Tbc1d7, Plbd2, Lsm3, Krr1, Kcnn4, Hmgn2, Erlin2, Depdc5, Cyba, Atp5f1d, Acox3, Tpm3, Phf1, Fem1b, Fam149b, Ecd, Dhrs7b, Sting1, Rnf111, Rab43, Psmb6,
Nmt2, Ndufa10, Kif11, Got1, Gm7592, Dmac2, Arap2, Wnt10a, Wdr43, Mrpl10, Lrrc46, Gvin3, Csnk1g2, Cops4, Rdh12, Tcf4, Hdac10, Cdc6, Abhd16a, Tgfb1, Sass6, Oser1, Irf5, Apoe, Vav2,
Sh3glb1, Mrpl49, Hpgds, Fau, Calm1, Tlr6, Ppp1r18, Nmral1, Hdac1, Fh1, Calr, Siglecg, Sh2b3, Serf2, Lmbr1l, Icam1, Usf3, Pigf, Cript, Yif1b, Ubald2, Strada, Slc35a5, Slc16a6, Poli,
Pnpla6, Pld3, Nomo1, Ptprf, Ghdc, Dpm2, Cog7, Cnep1r1, Cd2bp2, Cbx8, Atg3, Aqr, 2310022A10Rik, Ube2z, Txk, Hinfp, Erp29, Tmem156, Nsun6, Mbd2, Lrp10, Brat1, Arl5b, Vps29, Tut7,
Rpl27, Rad9b, Kif23, Dnajc16, Ddx24, Abhd11, Utp3, Tfrc, Setx, Mrpl1, Dguok, Atp2b1, Zfp706, Uba6, Tpt1, Fanci, B2m, Tax1bp1, Laptm5, Crlf3, Cct8, Zfp292, Phlpp1, Kmo, Kdm4c,
Smarca2, Ccnd3, Tufm, Tmem33, Timm17b, Pqbp1, Ndufs2, Mrps23, Kif20b, Junb, Hsd11b1, Hexb, H2ac19, H2ac18, Exoc5, Ap5m1, Zfp341, Morc3, Lat2, Bcl9l, Nrde2, Itpr1, Cox8a, B9d2, Azin1,
Sugct, Sf3a3, Psmc6, Prdm4, Mplkip, Faap20, E4f1, Atp11b, Smc6, Nfat5, Myl12b, H2-Eb2, Gen1, Rhof, Ppme1, Polm, Itsn1, Ddb1, Cspp1, Cryzl1, Cops5, Cobll1, C2cd3, Lnpep, Gspt1,
Drap1, Chmp3, AI837181, Tdp1, Slco5a1, Rffl, H3c13, H2bc18, Efcab11, Cactin, Kbtbd7, Ing4, Cecr2, Trim65, Rpl23, Plekha1, Mrpl2, Mindy2, Klc4, Get4, Gatb, Coa8, Clint1, Bcl7b, Bag5,
Amdhd2, Yipf2, Timm29, Nup54, Etfrf1, Dnai7, Tbcc, Rexo1, Gimap9, Cul2, Cr2, Slc25a40, Pacs1, Eif4ebp2, Dclre1b, Dbf4, Ap4b1, Mynn, Trim41, Tbc1d10b, Slc17a5, Rfx5, Mylpf, Ciao2a, Prrc2a,
Ep400, Eif2s1, Atxn2l, Atp6v1d, Wasf1, Sik2, Cdc40, Uqcc2, Timm13, Spring1, Socs5, Snx17, Slc4a11, Rnft2, Prkar1b, N4bp2l2, Mta2, Fan1, Eif2b4, Dpp9, Dnaaf5, Csde1, Ccdc9, Ppp1cb, Ubiad1,
Scaf11, Grm6, Bcl2l11, Arid3b, Pafah2, Cox5a, Marchf1, Eeig2, Casc3, Tti2, Rassf2, Clec2d, Atf2, Zfp408, Vta1, Usp36, Tmub2, Sdhaf1, Scml4, Rpl32, Rnf187, Dusp4, Dennd6b, Cpt2, Apbb1ip

Factor: Srcap (Snf2-related CREBBP activator protein)
